# ZNF324 (zinc finger protein 324)

Organism: Homo sapiens
Source: TransmiR v3, ChIP-seq

Level 1: binding at a predicted promoter (5):
hsa-mir-6846, hsa-mir-612, hsa-mir-3614, hsa-mir-12136, hsa-mir-1296

Level 2: binding at a promoter supported by high-throughput data (1):
- hsa-mir-6866
